INTELLECTUAL DEVELOPMENTAL DISORDER WITH SEVERE SPEECH AND AMBULATION DEFECTS
Rattus norvegicus, Rat Genome Database disease ontology annotations

An autosomal dominant neurodevelopmental disorder with onset of features in infancy or early childhood. Affected individuals have global developmental delay with impaired intellectual development and absent speech.

Identifier: DOID:9006467
Synonyms: IDDSSAD
Parent terms: is a intellectual disability
Evidence codes: ISO sequence orthology

Genes annotated directly (1):
- Actl6b (actin-like 6B): ISO from OMIM; ISO from ClinVar PMID:25741868
